Gene class: Nucleotide biosynthesis
Species: Homo sapiens
Database: Human Protein Atlas

Genes (8):
PRPSAP1, PRPS1L1, DCTD, TYMS, DTYMK, PRPS2, PRPSAP2, PRPS1
